# E2F3 (E2F transcription factor 3)

Organism: Homo sapiens
Source: ChEA3 tissue library, urinary
Content: genes co-expressed with the factor in samples of this tissue

Co-expressed genes (300):
CKAP2L, CCNE2, MAGEA6, CDKAL1, IQGAP3, NUP153, SMG5, RUMY3, DEK, TPX2, ARHGAP11A, PRR11, RUMY2, GAGE12J, E2F7, TYMS, HDGF, SLC10A4, TOP2A, FOXM1, CTAG2, SNX18P7, UBQLN4, NF1P8, MBOAT1,
TOPBP1, NCAPD2, LMNB2, E2F8, MAGEA3, SMC4, CDKN2A, ESX1, MKX, NUP62, GTSE1, CLSPN, CDCA8, INCENP, USP7, CEP85, PNMA5, SF3B4, NUF2, DNMT1, SNRNP200, GAGE2A, IPO5, TTI1, DEDD,
MELK, KIFC1, STIL, KPNB1, RHOQP1, KIF14, USP14, FSD1, CCNF, CCNE1, RP11-125O5.2, KIF24, UHRF1, SMPD4, NDC80, KIF2C, MYBL2, NUP188, COPA, EIF4G1, B4GALT3, FANCE, MED15P8, KNSTRN, CDKN2C,
ELAVL2, CAD, RNASEH1P2, LY6K, RNF182, ZWINT, KIF20A, TOMM40L, NKX6-3, HJURP, KIF4A, RP11-433A19.2, OXTR, TIMELESS, NCAPH, HNRNPUL1, FMN2, CKAP5, RUMY4, CENPO, PLK4, PRDM13, MED1, RAD54L, HMSD,
MCIDAS, SV2A, TTK, ADNP2, ERCC2, LRRC8D, CCNA2, OCRL, SUPT16H, RACGAP1, C4orf46, RIBC2, SAP130, DROSHA, LHX2, SACK1D, CIP2A, BUB1, TFDP1, NEK2P4, DCLRE1B, CCNB1, ESPL1, IGFBPL1, NXF2B,
PEX19, RP5-961K14.1, CDCA4, RRM2, NCAPG2, NUSAP1, NAA50, FHP1, RAET1K, JPH1, ATAD2, NSD2, NEMP1, DDIAS, TWIST1, CDC25B, BRPF1, HMGB2, CHAF1A, CAND2, BRME1, PLAGL2, PIP5K1A, SLC7A1, CENPA,
PLK1, TUBB8B, MYO19, RUMY1, UNC93B5, RP11-543P15.1, CENPE, BRF2, DEPDC1, CCT5, SUZ12, CIT, CDCA2, RAB39A, AC012512.1, NXF2, CKS1B, ELOVL2, SPAG5, BORA, CEP72, C5orf22, USP13, MKI67, RRM1,
SKA3, ZNF239, ZBTB2, AURKA, KIF23, C9orf40, RBL1, KPNA2, CDCA5, LMNB1, TROAP, CDK2, MCM4, KMT5A, HCFC1, PIGW, SRGAP2D, KDM1B, SF3A3, HNRNPF, INSYN2B, AC016708.2, USP1, TCF19, HASPIN,
TAGLN2, FBXO45, CDC20, KIF15, TOB2P1, RAD18, NCAPG, ERCC3, RHBDL3, UBAP2L, CSE1L, FEN1, BUB1B, NDC1, EXOSC10, TRIP13, RP11-364B14.3, XPO5, NUP50, KIF11, NSUN2, TMPO, TMEM201, SLC25A24P2, MASTL,
FANCI, ZNF367, ORC1, AXL, GNRHR2P1, POC1A, DENND4B, PHF19, AC008268.2, CTPS1, USP21, RPL10P15, FIGNL1, PSRC1, DHX33, RP11-159J3.1, SLCO1B7, CCP110, SMG9, CKAP2, PKN3, RECQL4, FANCG, ACTL6A, MYO3A,
ILF3, RSU1P1, RP11-474G23.1, SSRP1, RCC2, TDRKH, CDCA3, CNOT9, UAP1, MCM10, GMPS, EFTUD2, TPM3, RP11-321N4.5, KCNQ5, DNAAF5, PPM1G, CENPF, CENPI, DUSP12, TUBB, TUBG1, UCK2, CCT3, NT5DC2,
RWDD4P2, NOC2L, RCC1, PTBP1, C18orf54, MOK, HROB, GAGE12C, GAGE12D, DCAF1, PHF13, TAF15, AC243734.1, ECT2, XPOT, FOSL1, POLR1B, TEAD4, CDK5R1, RAVER1, KNL1, BTN1A1, KIF18A, TOE1, WNT5B
